Organism: Mus musculus
Source: miEAA, GO Annotations indirect mature

microRNAs (41):
mmu-miR-425-5p, mmu-miR-466p-3p, mmu-miR-466o-3p, mmu-miR-7b-5p, mmu-miR-3471, mmu-miR-539-3p, mmu-miR-381-3p, mmu-miR-466c-3p, mmu-miR-1187, mmu-miR-24-3p, mmu-miR-466d-5p, mmu-miR-297c-5p, mmu-miR-466p-5p, mmu-miR-503-5p, mmu-miR-129-2-3p, mmu-miR-466m-3p, mmu-miR-297b-3p, mmu-miR-467g, mmu-miR-297b-5p, mmu-miR-466k, mmu-miR-706, mmu-miR-5119, mmu-miR-129-1-3p, mmu-miR-223-3p, mmu-miR-1b-5p,
mmu-miR-466a-5p, mmu-miR-1896, mmu-miR-133a-3p, mmu-miR-3095-5p, mmu-miR-1198-5p, mmu-miR-466a-3p, mmu-miR-466d-3p, mmu-miR-466b-3p, mmu-miR-466e-3p, mmu-miR-181b-5p, mmu-miR-297a-5p, mmu-miR-434-3p, mmu-miR-466i-5p, mmu-miR-466e-5p, mmu-miR-466l-5p, mmu-miR-511-3p

microRNA set: cysteine-type endopeptidase activity involved in apoptotic signaling pathway (GO:0097199)
